histone H3T3 kinase activity
Rattus norvegicus, Gene Ontology annotations

Catalysis of the reaction: histone H3-threonine (position 3) + ATP = histone H3-phosphothreonine (position 3) + ADP. This reaction is the addition of a phosphate group to the threonine residue at position 3 of histone H3.

Identifier: GO:0072354
Synonyms: histone H3-T3 kinase activity; histone kinase activity (H3-T3 specific); histone threonine kinase activity (H3-T3 specific); histone-threonine kinase activity (H3-T3 specific)
Parent terms: is a protein serine/threonine kinase activity; is a histone H3 kinase activity
Aspect: molecular function
Evidence codes: IBA biological aspect of ancestor; IEA electronic annotation; ISO sequence orthology

Genes annotated directly (2):
- Vrk1 (VRK serine/threonine kinase 1): enables, IEA; ISO
- Haspin (histone H3 associated protein kinase): enables, IBA; IEA; ISO
